Set: hoxa11
Organism: Homo sapiens
Source: Harmonizome dataset GeneRIF Biological Term Annotations
Set type: biological term
Association: gene-biological term associations from literature-supported statements describing functions of genes
Measurement: association by literature curation
homeobox A11. In vertebrates, the genes encoding the class of transcription factors called homeobox genes are found in clusters named A, B, C, and D on four separate chromosomes. Expression of these proteins is spatially and temporally regulated during embryonic development. This gene is part of the A cluster on chromosome 7 and encodes a DNA-binding transcription factor which may regulate gene expression, morphogenesis, and differentiation. This gene is involved in the regulation of uterine development and is required for female fertility. Mutations in this gene can cause radio-ulnar synostosis with amegakaryocytic thrombocytopenia. [provided by RefSeq, Jul 2008] (NCBI Entrez Gene Database, 3207)

Genes (11):
FOXO1, HOXA10, HOXA11, HOXA7, HOXA9, KLF9, LIF, MIR181A1, MIR181B1, PBX3, PRL
